PLCG1 (Homo sapiens): relations recorded in MSigDB transcription factor motif sets

PLCG1 has its expression controlled by ETS2; ETV7; LEF1.